TNF signaling pathway
Mus musculus, miEAA, KEGG mature

microRNAs (234):
mmu-miR-125b-5p, mmu-miR-29a-3p, mmu-miR-1264-3p, mmu-miR-344f-3p, mmu-miR-128-3p, mmu-miR-322-5p, mmu-miR-3087-3p, mmu-miR-1968-5p, mmu-miR-3473d, mmu-miR-142a-3p, mmu-miR-466k, mmu-miR-98-5p, mmu-miR-23a-5p, mmu-miR-1188-5p, mmu-miR-19b-3p, mmu-miR-3071-5p, mmu-miR-26a-5p, mmu-miR-23a-3p, mmu-miR-675-3p, mmu-miR-466p-3p, mmu-miR-717, mmu-miR-378a-3p, mmu-miR-876-3p, mmu-miR-511-5p, mmu-miR-881-3p,
mmu-miR-181b-5p, mmu-miR-203-3p, mmu-miR-105, mmu-miR-692, mmu-miR-29b-3p, mmu-miR-3065-5p, mmu-miR-146a-5p, mmu-miR-3097-3p, mmu-miR-1199-5p, mmu-miR-103-3p, mmu-miR-1907, mmu-miR-466h-3p, mmu-miR-546, mmu-miR-1b-5p, mmu-miR-674-5p, mmu-miR-136-5p, mmu-miR-33-5p, mmu-miR-30e-5p, mmu-miR-466j, mmu-miR-425-5p, mmu-miR-504-5p, mmu-miR-92a-2-5p, mmu-miR-124-3p, mmu-miR-200b-3p, mmu-miR-342-5p,
mmu-miR-30c-5p, mmu-miR-743a-3p, mmu-miR-1195, mmu-miR-1192, mmu-miR-17-5p, mmu-miR-466c-3p, mmu-miR-1190, mmu-miR-34c-5p, mmu-miR-1896, mmu-miR-188-3p, mmu-miR-384-3p, mmu-miR-5135, mmu-miR-503-5p, mmu-miR-706, mmu-miR-182-5p, mmu-miR-130b-3p, mmu-miR-3095-3p, mmu-miR-9-5p, mmu-miR-291b-3p, mmu-miR-466b-3p, mmu-miR-297b-3p, mmu-miR-141-3p, mmu-miR-466l-5p, mmu-miR-92a-3p, mmu-miR-298-5p,
mmu-miR-467f, mmu-miR-3102-3p, mmu-miR-669b-5p, mmu-let-7i-5p, mmu-miR-669f-3p, mmu-miR-3106-5p, mmu-miR-290a-5p, mmu-miR-29c-3p, mmu-miR-342-3p, mmu-miR-495-3p, mmu-miR-3075-5p, mmu-miR-3082-5p, mmu-miR-5119, mmu-miR-466a-5p, mmu-miR-30a-5p, mmu-miR-1912-3p, mmu-miR-5101, mmu-miR-146b-5p, mmu-miR-16-5p, mmu-miR-665-3p, mmu-miR-3089-5p, mmu-miR-181a-5p, mmu-miR-150-5p, mmu-miR-539-3p, mmu-miR-873a-5p,
mmu-miR-3473c, mmu-miR-1187, mmu-miR-410-5p, mmu-miR-876-5p, mmu-miR-10b-5p, mmu-miR-15b-5p, mmu-miR-34b-5p, mmu-miR-1197-3p, mmu-miR-129-2-3p, mmu-miR-138-5p, mmu-miR-106b-5p, mmu-miR-466n-5p, mmu-miR-758-3p, mmu-miR-297c-5p, mmu-miR-468-3p, mmu-miR-466i-5p, mmu-miR-155-5p, mmu-miR-320-3p, mmu-miR-451a, mmu-miR-1198-5p, mmu-miR-301b-3p, mmu-miR-292a-5p, mmu-miR-1941-3p, mmu-miR-466f, mmu-miR-483-5p,
mmu-miR-434-3p, mmu-miR-23b-3p, mmu-miR-3068-5p, mmu-miR-1306-5p, mmu-miR-297b-5p, mmu-miR-351-5p, mmu-miR-1969, mmu-miR-1224-5p, mmu-miR-760-5p, mmu-miR-466n-3p, mmu-miR-30b-5p, mmu-miR-212-3p, mmu-miR-466f-3p, mmu-miR-511-3p, mmu-miR-296-3p, mmu-miR-377-3p, mmu-miR-30d-5p, mmu-miR-743b-3p, mmu-miR-21a-5p, mmu-miR-324-3p, mmu-miR-541-5p, mmu-miR-214-3p, mmu-miR-5133, mmu-miR-466d-5p, mmu-miR-199a-3p,
mmu-miR-10a-5p, mmu-miR-126a-5p, mmu-miR-669m-3p, mmu-miR-204-5p, mmu-miR-3085-3p, mmu-miR-1895, mmu-miR-140-5p, mmu-miR-466d-3p, mmu-miR-7b-5p, mmu-miR-466e-3p, mmu-miR-223-3p, mmu-miR-27a-5p, mmu-miR-384-5p, mmu-miR-466m-3p, mmu-miR-381-3p, mmu-miR-3475-3p, mmu-miR-130a-3p, mmu-miR-122-5p, mmu-miR-1955-3p, mmu-miR-326-3p, mmu-miR-466f-5p, mmu-miR-143-3p, mmu-miR-466g, mmu-miR-3471, mmu-miR-669m-5p,
mmu-miR-129-1-3p, mmu-miR-195a-5p, mmu-miR-129-5p, mmu-miR-466m-5p, mmu-miR-1941-5p, mmu-miR-3064-5p, mmu-miR-544-5p, mmu-miR-19a-3p, mmu-miR-330-5p, mmu-miR-3079-5p, mmu-miR-20a-5p, mmu-miR-134-5p, mmu-miR-3077-3p, mmu-miR-329-3p, mmu-miR-216b-5p, mmu-miR-301a-3p, mmu-miR-126a-3p, mmu-miR-15a-5p, mmu-miR-466l-3p, mmu-miR-3095-5p, mmu-miR-466e-5p, mmu-miR-467g, mmu-miR-29b-1-5p, mmu-miR-24-3p, mmu-miR-709,
mmu-miR-216a-5p, mmu-miR-3057-3p, mmu-miR-539-5p, mmu-miR-200c-3p, mmu-miR-466h-5p, mmu-miR-362-5p, mmu-miR-3108-5p, mmu-miR-380-3p, mmu-miR-208a-5p, mmu-miR-340-5p, mmu-miR-338-5p, mmu-miR-466o-3p, mmu-miR-5114, mmu-miR-466i-3p, mmu-miR-878-5p, mmu-miR-466p-5p, mmu-miR-339-5p, mmu-let-7b-5p, mmu-miR-3069-3p, mmu-miR-509-5p, mmu-miR-362-3p, mmu-miR-466a-3p, mmu-miR-10a-3p, mmu-miR-497a-5p, mmu-miR-199b-3p,
mmu-miR-679-5p, mmu-miR-26b-5p, mmu-miR-101a-3p, mmu-miR-132-3p, mmu-miR-149-5p, mmu-miR-3572-3p, mmu-miR-297a-5p, mmu-miR-5124a, mmu-miR-7a-5p
